Gene list: alpha-1,6-mannosylglycoprotein 6-beta-N-acetylglucosaminyltransferase activity
Species: Homo sapiens
Database: Harmonizome dataset GO Molecular Function Annotations 2025
Description: Catalysis of the reaction: UDP-N-acetyl-D-glucosamine + N-acetyl-beta-D-glucosaminyl-1,2-alpha-D-mannosyl-1,3(6)-(N-acetyl-beta-D-glucosaminyl-1,2-alpha-D-mannosyl,1,6(3))-beta-D-mannosyl-1,4-N-acetyl-beta-D-glucosaminyl-R = UDP + N-acetyl-beta-D-glucosaminyl-1,2-(N-acetyl-beta-D-glucosaminyl-1,6)-1,2-alpha-D-mannosyl-1,3(6)-(N-acetyl-beta-D-glucosaminyl-1,2-alpha-D-mannosyl-1,6(3))-beta-D-mannosyl-1,4-N-acetyl-beta-D-glucosaminyl-R. Only branched mannose glycopeptides with non-reducing N-acetylglucosamine terminal residues act as acceptors. (Gene Ontology, GO_0030144)
Link: http://amigo.geneontology.org/amigo/term/GO:0030144
Set type: molecular function
Association: gene-molecular function associations from curated gene annotations
Measurement: association by literature curation

Genes (2):
- MGAT5B (alpha-1,6-mannosylglycoprotein 6-beta-N-acetylglucosaminyltransferase B)
- MGAT5 (alpha-1,6-mannosylglycoprotein 6-beta-N-acetylglucosaminyltransferase)
